Diabetic Polyneuropathies
Homo sapiens, Enrichr library DisGeNET

Set type: genes associated with a disease
Resource: https://www.disgenet.org

Genes (21):
- SOD2 (superoxide dismutase 2)
- CASP3 (caspase 3)
- PARP1 (poly(ADP-ribose) polymerase 1)
- LEPR (leptin receptor)
- INSR (insulin receptor)
- GRM5 (glutamate metabotropic receptor 5)
- CHRM2 (cholinergic receptor muscarinic 2)
- CAT (catalase)
- VEGFA (vascular endothelial growth factor A)
- MME (membrane metalloendopeptidase)
- TLR4 (toll like receptor 4)
- SGK1 (serum/glucocorticoid regulated kinase 1)
- HGF (hepatocyte growth factor)
- MMP9 (matrix metallopeptidase 9)
- NTF3 (neurotrophin 3)
- MIR27A (microRNA 27a)
- MIR146A (microRNA 146a)
- TGFB1 (transforming growth factor beta 1)
- MMP2 (matrix metallopeptidase 2)
- MIR128-1 (microRNA 128-1)
- SOD3 (superoxide dismutase 3)
